Organism: Homo sapiens
Source: ChEA3 tissue library, heart
Content: genes co-expressed with the factor in samples of this tissue

Co-expressed genes (300):
TTC7B, HERC2, IRGQ, TANC1, VPS26C, ERC1, NCOR1, ZZEF1, UBR4, SON, FAM168B, PIAS1, SMG7, DAAM2, DNAAF9, UBE4B, ATP11A, FBXO38, NUDCD3, SUN1, NCOA1, DNAH1, DDI2, HIPK2, GIT2,
ROCK2, GRK6, MTCL2, TNS1, PPARA, NBEA, RNF169, RGP1, DNM3, TOX4, MARF1, MICAL3, HCFC1, IDE, PTPRM, KLF3, RXRA, UBE3B, BICRAL, ARHGEF7, PHLDB1, NR2C2, PPP6R3, WNK1, KANK2,
BTRC, ASH1L, PCNX1, ETS1, NFIC, ALPK3, USP24, SZT2, VKORC1L1, TMEM131, EYA3, DCAF5, TNRC6A, ZXDC, ARHGEF11, PEAK1, PATJ, CERT1, INSR, SCYL2, PHF8, GOLGA1, MPPE1, CACNA1C, CFAP69,
KLC1, KIF13A, SIK2, SPG11, SPTBN1, ZCCHC14, DERL1, SNX19, FBXO42, MAP4, MYO18B, DRC3, CAMTA2, ARNT, FOXO3, ATXN1, BMI1, HP1BP3, FCHSD2, CPT1A, BRD10, UBE4A, MIDEAS, ZFYVE26, TACC2,
FRY, RREB1, ZMYND11, FBRS, FAM120A, PTPN21, TUT7, ATP9A, TRAPPC10, SNX1, EIF4EBP2, MLLT6, ARPIN, AP1M1, GATAD2B, NPLOC4, ABR, SVIL, C6orf89, MAST4, MRPS16, CHD9, PTGFRN, PHF2, UBN1,
ZNF382, GSK3B, VAPB, ZC3H4, SOCS7, SPIRE1, XPR1, NFIA, LARP4B, THSD4, ZSCAN30, FOXJ2, VPS13D, ASAP1, KDM3B, SMARCA2, FGFR1OP2, MAGI1, GARRE1, CDK5RAP2, ARFGEF2, NCOA2, DNHD1, RBSN, RFC1,
IGSF9B, ZNF789, ARHGAP21, PDE8A, ANKH, KMT2D, BCOR, ARHGEF10, PCYT1A, SAMD4A, KIAA0319L, TMTC1, RNF24, VCL, IFT172, DCLK2, GBF1, ALS2, RASAL2, USP4, SCN5A, UBE2W, TBC1D8, TSTD2, LAMA3,
ITPR1, RBM33, PDZD2, GAB2, LATS1, EXOC4, TFDP2, SPTAN1, MGAT5, FARSB, ARHGAP35, PDHX, LRIG1, HIF1AN, ATG2B, MTUS1, LMTK2, MAP3K3, ZHX2, SLC35B1, CDC42BPB, ZNF252P, TNRC6B, ZNF384, GNL3L,
AFF1, GID4, MPRIP, NCOA6, LIX1L, CHST3, FMNL3, DOP1B, MINDY1, DDX6, FAM193A, ZNF592, RBM10, ANKRD17, LRRFIP1, TNPO3, PCDHGA2, TMEM209, CEP104, PRKCE, MTR, EMSY, PPFIBP1, MAPK1, PHF12,
ZMYM6, ANKHD1-EIF4EBP3, GAREM1, KIF1B, ZNF318, STK10, IQSEC1, GARNL3, PCDHGA3, ANKS1A, AKAP6, TSHZ1, GIGYF2, MADD, G3BP2, CHD6, SUPT6H, AAK1, RBMS2, INPP4A, SYNJ1, ARHGEF17, GIN1, CLASP1, OBSCN,
AVIL, PHACTR1, TCP11L2, ECPAS, SOS2, ZNF862, ASB18, RNF115, ATRN, RABEP1, UBR2, ELK1, MSI2, LRCH3, ZNF827, USP13, INKA2, MROH7, MRPS25, KIAA0232, SPEN, MEF2D, BOD1L1, EFR3A, PPARGC1B,
NPC1, HADH, ARHGEF12, DDHD2, EXOC6B, EVA1C, TRAK1, KMT2E, MYO18A, ST3GAL1, ZNF383, RP11-307A17.2, TEAD1, PEX6, RPRD2, ENTPD5, HERC3, UBE2H, ACACB, MPDZ, STON2, ARHGEF6, PRDM15, STMP1, DNAJB6

Transcription factor: CUX1 (cut like homeobox 1)
